Organism: Homo sapiens
Source: Alliance of Genome Resources disease annotations
Evidence codes: IAGP association of genotype and phenotype; IEA electronic annotation

Associated genes (7):
- BMP2 (bone morphogenetic protein 2): implicated, IAGP PMID:18021008
- FOXL1 (forkhead box L1): implicated via orthology, IEA based on foxl1 (Dre)
- AGT (angiotensinogen): implicated, IAGP PMID:18491423
- HLA-B (major histocompatibility complex, class I, B): implicated, IAGP PMID:22471616
- BMP4 (bone morphogenetic protein 4): implicated, IAGP PMID:24492129; IAGP PMID:18021008
- COL1A1 (collagen type I alpha 1 chain): implicated, IAGP PMID:17489845
- VDR (vitamin D receptor): implicated, IAGP PMID:23639864

Shown not to apply (2):
- AGT : not implicated, IAGP PMID:19503013
- VDR : not implicated, IAGP PMID:23639864

Disease: otosclerosis
An otitis interna characterized by isolated endochondral bone sclerosis of the labyrinthine capsule.
Identifier: DOID:12185
Synonyms: otoscleroses; otospongioses; otospongiosis; OTS
Parent terms: is a autosomal dominant disease; is a inner ear disease
Child terms with annotated genes: otosclerosis 11 (1)
